Organism: Aspergillus nidulans FGSC A4
Source: Gene Ontology annotations
Aspect: molecular function
Evidence codes: IBA biological aspect of ancestor; IEA electronic annotation

Genes annotated directly (2):
- ANIA_03212 (5'/3'-nucleotidase SurE): enables, IEA
- ANIA_06325 (putative pyrimidine 5'-nucleotidase): enables, IBA

Further genes annotated to more specific terms (7):
ANIA_05939, ANIA_09402, AN1769, isn1, ANIA_09497, ANIA_06188, ANIA_07034

GO term: nucleotidase activity
Catalysis of the reaction: a nucleotide + H2O = a nucleoside + phosphate.
Identifier: GO:0008252
Parent terms: is a phosphatase activity
Child terms with annotated genes: 5'-nucleotidase activity (6); 3'(2'),5'-bisphosphate nucleotidase activity (2)
